ZNF133 (zinc finger protein 133)
Homo sapiens, TransmiR v3, ChIP-seq

Level 1: binding at a predicted promoter (5):
hsa-mir-8089, hsa-mir-346, hsa-mir-6805, hsa-mir-12136, hsa-mir-9898

Level 2: binding at a promoter supported by high-throughput data (2):
- hsa-mir-378j
- hsa-mir-6866
